# periciliary membrane compartment

Organism: Gallus gallus
Source: Gene Ontology annotations
Aspect: cellular component
Evidence codes: IBA biological aspect of ancestor; IEA electronic annotation

A plasma membrane region adjacent to the base of eukaryotic cilia and flagella that is enriched in endocytosis-associated proteins and vesicles and that appears to regulate ciliary membrane homeostasis.

Genes annotated directly (3):
- WHRN (whirlin): located in, IEA
- RP2 (RP2 activator of ARL3 GTPase): is active in, IBA | located in, IEA
- USH2A (usherin): located in, IEA

Identifier: GO:1990075
Synonyms: PCMC
Parent terms: is a plasma membrane region
